Transcription factor: PAX8 (paired box 8)
Species: Homo sapiens
Database: ChEA3 tissue library, liver
Content: genes co-expressed with the factor in samples of this tissue

Co-expressed genes (300):
CALCB, RP11-248C1.3, ZBTB45P1, CLCA4, H3-7, RP3-454G6.2, ZBTB45P2, RPL23AP51, RP11-236F9.2, RPL7P60, RP11-145E5.5, OVCA2, FAM91A3P, PTCHD3P1, IFITM4P, RPL23AP53, H3P4, RPS21P4, AC093724.2, BEND3P3, KRT4, TSSK1B, LINC00431, AC073135.8, CICP6,
RP11-6B6.3, RP11-574E24.3, RP11-1281K21.2, IQANK1, RP11-763B22.3, AC005779.2, CFAP99, RP11-727A23.1, RP11-55J15.2, AC023908.1, ADAM21, FAM25A, SCGB1A1, HSFY2, DYNLRB2, RPL13P6, ST3GAL1P1, HCG22, ST13P5, MRPL35P3, RP11-407P15.1, RP11-403I13.9, SPINK7, ABCB1, RP11-475I24.9,
AC213203.1, RP11-403I13.4, LDC1P, ZFP92, NUS1P2, PFN1P6, FAM238A, PPP1R2P2, RP11-84A14.6, CLDN34, RP11-343C2.7, BMS1P21, RP11-25H11.1, RPL13AP25, RP11-508N22.9, RP11-157L3.6, RP11-212P7.1, RP11-343C2.9, ZNF705EP, PFN1P3, CTD-2285G11.1, BP-2171C21.2, CTD-2547E10.6, RP11-15B24.3, RP11-1221G12.2,
CCDC179, AC007228.8, RP11-96L14.7, MUC22, XX-FW81066F1.2, RP11-141C7.5, C6orf47, CATSPERZ, PCBP2P1, RP5-937E21.8, ZP3RP, POLDIP2, RP11-369J21.13, RP11-73B2.6, CALML3, MIPEPP3, GLUD1P3, RP11-382B18.5, PCBP2, AL365273.1, AC007389.1, BMS1P7, RP11-342A23.1, GLUD1P6, CLCP1,
HNRNPA1P7, TEX12, AC018735.1, LMAN1L, BMS1P3, HNRNPCP2, RP11-741G21.1, SLC6A21P, PSMB3P2, PSPC1P1, LA16C-306E5.2, PGBD4P3, OFD1P6Y, GPR79P, RP11-330M2.4, AC010642.2, CTD-2313N18.7, PPP1R2B, RPL23AP87, BRI3BP, NCOR1P1, FADS2B, SDHAP1, RIOX1, AP002884.2,
BMS1P4, FKBP4, LRRC77P, ANKRD7, UBE2L2, SCAMP1, RP4-614O4.11, KIAA0040, FBP2, API5P2, RP13-210D15.4, RP11-214K3.25, FAM91A1, AC018804.6, DEFB109D, AC098826.5, AC243587.1, HMGN2P5, STRIP1, SMURF2P1, GCSHP3, TRIM26BP, WASHC2FP, IDI2, RP11-123K3.4,
RNF2P1, AC092835.2, IMPA1P1, MED28P7, XXBAC-BPG181B23.6, RP11-211N8.3, RP11-69H7.2, RP11-23J9.6, RP11-74C1.2, HMGN2P38, FXYD6-FXYD2, SIGLEC22P, OR6M3P, LDHAL6B, RP11-260N14.1, ERICH2, RP11-346J10.2, ESRRAP2, HMGN2P27, RP11-467J12.4, UBXN8, PFN1P4, OR5AK2, RP11-435F17.3, RPL13AP7,
RP11-27I1.4, FAM25BP, ABHD16A, CTC-312O10.2, OR5BK1P, VPS11, DUXAP8, ULK4P2, YTHDF3, CCPG1, RP11-605P22.1, LINC00674, HNRNPA1P62, RP11-10G12.2, RP11-505K9.4, AC010547.9, TMEM102, RP11-128B16.5, NUP210P3, DEFB109B, RP11-104G3.2, RP11-266K4.1, LIAT1, RP11-848G14.2, AC092798.2,
RP3-465N24.5, RP11-134G8.6, RP11-403P17.5, ZNF705A, RP11-77K12.5, RP11-885B4.2, C5orf67, TRGV1, C1QTNF9B, MT1CP, RP11-303G3.6, RP11-795F19.5, PAX9, FDPSP7, RP11-100G15.12, RP11-697N18.3, MICE, FAM238B, RP11-98L12.2, RP11-353N4.5, GJA9, PKD1L3, TSSK2, ENPP7P4, ANTXRLP1,
SAA2-SAA4, RPL23AP57, ADAD2, AC000095.12, ASB15, ADRB3, AC130709.1, CCNQ, HMGN2P28, PPP1R2, RPL23AP18, RP5-1065J22.4, SPNS1, ANKRD20A17P, RPL23AP34, RP11-478C6.2, CTD-2666L21.1, RP11-64D22.5, R3HDM2, RSU1P3, CSNK2A3, CH17-478G19.2, AC025263.3, GLUD1P2, CRNN,
IGKJ2, PDE4DIPP4, RP11-322E11.6, RP11-402G3.3, CTD-2207L17.1, OR5AK1P, AF011889.5, GOLGA8M, RP11-553K23.2, ZNRF2P2, RP11-495P10.10, MT1DP, GNRHR, SLC5A10, OR10J7P, C3orf80, RPSAP41, RP1-37E16.12, HMGB3P20, OR2A1, DNAAF4, RP11-274B21.13, RP11-723O4.3, RBBP4P2, VN1R34P,
CTC-490E21.12, PMM2, FUT4, NBPF5P, PDZK1P1, SUGT1P1, RP11-307N16.6, OR5BT1P, RP11-345F18.1, ENPP7P1, CEP164P1, HHATL, ADAM20P1, AC004381.8, REP15, RP11-58C22.1, AC144568.4, RP11-702H23.2, SLC30A5, RP11-23J9.7, RP11-206L10.8, RPL23AP52, UCHL3, PRIM2, PTMAP4
